Organism: Mus musculus (genes given as human orthologs)
Source: Harmonizome dataset Allen Brain Atlas Adult Mouse Brain Tissue Gene Expression Profiles
Set type: tissue
Association: gene-tissue associations by differential expression of gene across tissues
Measurement: gene expression by in situ hybridization

High expression (674):
ZNF449, NCF1, GMPPB, CRYGN, HPN, RHBDD3, OSTF1, TXNRD1, NOL9, FITM2, DDX10, L3MBTL4, HIBCH, IL13RA2, ZNF689, CEP295, ANKRD9, ABHD17A, JAK1, DMP1, SPIRE2, ITGA9, TLE5, ESRP2, TMEM126B,
LYG2, UPP2, RBAK, GEMIN8, EIF4E, WDR59, CALR, HGSNAT, NDUFC2, TMEM86B, ERICH1, NOP14, UBE4A, NSRP1, MUC5B, EIF1AX, POLH, ABCA1, LGMN, CPM, MAEA, LRRC26, SLC37A4, TAPT1, CXCR3,
IGSF10, KIF6, KCNRG, TIMM8A, POLG2, CHCHD7, TTC36, EEF1AKMT2, SFTPC, PARD3B, DDX56, TRADD, CHD9, DIAPH1, CCDC124, STAR, DPYSL3, TTC23, PRPF8, ANO10, TRAPPC1, RRN3, CCSER2, HARS1, EIF3B,
MRPL16, MAGEA11, USP20, ORAI1, KNOP1, COQ10A, ITGB1BP2, PMS2, SAP30L, CIT, SMCO2, SMC1A, NT5C3B, SSBP1, NINJ1, PRDX5, NECAP1, SAMM50, KLK14, NIF3L1, C9orf72, CLIC3, HDDC2, RNASEH2C, BCL2L13,
SUPT4H1, MPHOSPH9, CD55, MRM1, SLC7A2, ORC1, SNRPD1, MTAP, PHTF1, SNRNP25, WWP1, MTA3, UFD1, PPIG, MAP7D2, COX7A2L, C2CD2, TBC1D5, TRAPPC12, TPD52L3, NECTIN4, GORAB, AP1M1, TSEN15, EPC2,
KCNJ14, NDUFB6, RPF1, CIDEC, C1orf159, TSKS, BTBD2, KLHL6, ABCC10, GEM, DPCD, DTX3L, GIP, HAPSTR1, EDEM3, SAT1, WTAP, CDX4, MOB2, EMID1, CD2AP, MRPL22, GBP2, RASSF10, ARHGAP9,
CAST, ITGA2, CAPZB, PRAP1, ZDHHC3, AP4E1, DOK3, PHIP, CHPF, TIMM10, HSDL1, NME1, RAB3A, NKIRAS1, SLC35F3, PAQR4, TDP2, RPP30, FGD1, C5orf63, BET1L, RABGEF1, FCHSD2, IL40, CFAP70,
RPGRIP1L, SLC41A2, NEFH, ZNF367, PPP3R2, PKN3, ZDHHC1, KLHDC9, CAD, RADX, PHOSPHO1, ZNF146, RWDD1, HIF1AN, PTH, RSL1D1, HIGD2A, MARK1, CPEB3, CEP152, NABP1, GLRX, MYADML2, THRSP, TNFSF13B,
VGLL2, SLC25A25, RAB3GAP1, TMEM87A, CPEB1, CYREN, CEP250, PDCD6IP, TEX35, GOLPH3, CACYBP, FAM120B, TNK2, CFL2, KHK, ACP1, APOBEC2, ST13, PFN3, CFAP184, CCDC198, ZGRF1, LRP12, NIPBL, AP4B1,
ZNF605, DFFA, MRPS18A, PLAU, NICN1, CMC1, ABCA5, GSR, SCAMP1, GTPBP3, MYOM2, SLC60A2, GPR34, LPCAT2, TCF15, PACRG, XKR6, TMEM102, TRIM38, CCDC191, TYW1, MMP1, TRPM2, AIP, DTNB,
MRPL47, THG1L, SYT3, PCYOX1L, RND3, ATP5MK, SHISAL2B, PRIMPOL, WDR7, NIPA1, TRIAP1, TSC22D3, HAS3, ZWINT, RAMAC, GDAP2, NCBP3, CCDC110, PSMD6, MRM3, ATP5MG, XAF1, NARS1, MED21, GHITM,
NDUFA8, ZNF454, MDH1, WDFY2, FGF18, GXYLT1, CFAP107, SEC14L4, VPS41, FAM228A, GANC, PDRG1, FBXL15, H1-6, WNK4, CNOT11, AP3B2, RBM41, DIPK1B, PIDD1, DEF6, ABCA6, RNF113A, SPR, SARM1,
ELAC2, NOP10, TMEM185A, PMP22, MPHOSPH8, CEP290, NDUFA9, ARFGEF1, TRMT10A, SGF29, MTRES1, HMGXB4, POLR1F, MYO6, C5orf47, PGAP4, IP6K3, TFE3, UBE2L6, NPHS1, AGTR2, SRP19, EEF2, CPA2, VSX1,
ATP8A2, C1orf116, INKA1, SULT2B1, RMP64, XDH, WDR19, TEX26, SMIM19, SERF2, GRIN2D, MIPOL1, HOXC10, TFEB, LMAN2, FUNDC2, FBXO40, ASXL2, HNRNPH2, BCAS1, WDFY3, FES, BLZF1, PUS7L, POLI,
THNSL1, C18orf32, TGM1, TAL2, SENP5, GAL3ST1, GEMIN7, UPK3BL1, TNFAIP3, FAM13C, HERPUD1, ZMYM1, ABCA9, GPR107, SPA17, PRMT9, EIF3L, STK39, UTS2, LAYN, MEA1, MSANTD1, AP1AR, CDA, LGI3,
MUTYH, STAM, HSPB8, RUVBL1, RNF223, NRG3, SHROOM4, DNAJC15, RAD23A, HSPB2, ACSL5, AHNAK2, SOCS5, XK, OSBP, MGAT3, CST8, FAM8A1, RAPGEF1, SPATA21, COQ6, FGF17, ANXA9, MVB12A, AP5Z1,
CLEC6A, HELQ, MMS22L, GYG1, ATP5MF, SIMC1, LBH, LRPPRC, ASB13, CAPNS1, NT5C1A, PROSER1, PDE12, EAF1, PCYT2, PIGO, ZNF212, ABCF2, BATF3, ELMOD2, GRSF1, CHST6, SPP1, DQX1, KBTBD3,
SERPINE1, TREX2, PPP1R3G, PHKG2, NSD2, HECTD1, SIRT1, B3GALT5, BCHE, FERMT3, ZNF420, PARP2, SLC2A8, FBXL18, TNS1, SHCBP1, MRPL17, STK32A, ASB10, MPC2, ORC5, TNKS, SCO1, SAXO6, KIZ,
HCCS, GPR68, LCORL, AGTPBP1, KLHL27, UQCRHL, HSPB6, PSMD12, WNK1, NCAPH2, TUBB2A, TM2D1, SLC35B4, HAT1, BUD23, HMCN1, ARL4C, DDHD2, VIRMA, ITPR2, SPARCL1, LZTS2, ITPRIP, ORC3, DCAF15,
P2RX6, C3orf62, CERS1, GPR39, KCNJ10, TEX30, ANGPTL4, SMIM20, CDV3, EXOC2, ASXL1, SPDYA, TRIM72, NOG, PEX5L, SCRG1, SCRN3, RGP1, DIS3L, ATXN2, CMPK2, BAZ2A, SLC9A7, POLA1, MISO1,
IZUMO3, SKIC2, HSPB1, HPD, ECHS1, ENTPD7, RPAIN, PLEKHM2, DAZAP2, LGALS1, UFM1, DNM2, GIMAP1-GIMAP5, SLC27A3, NAE1, PRRT3, CCDC9B, POLR1E, SURF2, PC, IKBKG, ZFP62, SEC23IP, POLRMT, G6PC3,
HR, MCU, PRCP, ING3, RICTOR, PKLR, TAS1R1, ANXA2, NSD1, CBR4, CASP14, TTC33, WARS2, CTHRC1, DACH2, USP25, FBLN7, TRIM16, LRRC75B, GBF1, CTSW, TRIM42, SERPINA7, LOC101928991, FGF1,
PDGFD, C8orf58, PARVA, SEM1, GGA3, GUK1, SKA2, CENPL, ZC3HC1, OOEP, IVD, FDXACB1, SELE, CCDC102A, CCDC126, SCG5, CALHM4, ABCA2, CIDEA, EMC7, ASPRV1, IPO8, PDCD2, ZNF274, TULP1,
HTRA4, CKAP5, C2orf80, SLC19A2, CENATAC, KLK10, GLRB, TAB3, ANGEL1, NUFIP2, TANGO6, CEP43, SMIM1, KLF8, GREB1, DNPEP, ARL16, RASSF4, ADAMTS3, RIMKLA, ZFP30, ACSS2, HAUS3, ARL14EP, LPIN3,
PTCD3, NDUFV1, DIS3, CDNF, EVPL, SIAE, MROH9, C6orf47, BLVRA, MTM1, CHODL, HMBOX1, ARMC3, KLHL40, CFAP20, BOD1, SDHD, CCT3, CCDC85B, UROS, CDK8, CYP27B1, PFDN2, KCTD10, LIG3,
SNIP1, WDR35, LIFR, ATP6V1G3, PALS1, MTIF3, CISD3, HAGHL, SLC7A14, SP7, IRAK3, CFAP276, MRPL46, BICD2, KIF3A, P2RY2, TTLL1, SLC26A9, ECI2, CD151, RPS18, TIGAR, ZMAT1, PARD6A, TRAPPC3,
TDRP, APLP1, SRXN1, TSLIG1, PLA2G12A, POLL, UBQLN4, TINF2, GOLIM4, NFKBIZ, BEST1, GLYAT, CCDC186, CXXC4, DDX49, DDX21, FKBP2, POMT1, CGNL1, ZC3HAV1, ESYT1, CBY2, ATP5MJ, CHD6

Low expression (521):
LOC152586 STON1 DNAH2 PCDHGA10 PRR9 NUPR1 CTXN2 CSHL1 MYOD1 UQCRQ RBPMS FJX1 BRDT PNRC2 MFSD2B UGT3A1 AMER3 PPIC TFAP2D DNMT3L FZD2 HOOK1 C1orf21 SYNPO PRPH2
KDM6A WDR86 SLC6A19 MPZL3 FZD4 KCNH6 DAPP1 PPEF2 PRG2 C1QTNF2 COMMD3-BMI1 OR6K2 NR4A1 SRMS POU5F1 LAMA4 C1QB POLQ ID3 CCT6B COL9A3 USP18 MMS19 SLC1A3 RNF2
PDGFRA PCDHGA12 CRIP1 CD46 CHRM4 MSR1 TTC14 FSD2 GRIK5 CEBPE TXN2 MANSC4 PLAC1 UNK AKT2 AEBP1 FANCB DNAI3 SLC6A6 PLIN2 CDC42EP4 FRAS1 ZC3H12B CLEC4G NCOR1
COL8A1 OR6A2 FBXL6 IGFBPL1 ID2 LINGO2 GATA3 SH3RF3 HNF4G ARL4A CHRNE TNFAIP2 RPS10 TNFSF8 RNF186 RFX3 TREM1 SYT1 RRAS2 FAT4 XBP1 VAMP2 NT5E SESTD1 HYAL1
GABPB2 ADAM17 ZSWIM3 BPIFB4 GLCE CCDC134 UNG NPY2R SSH2 CCDC15 IGSF8 RAMP2 SEBOX CNOT8 ACOT1 MAP3K19 OR4C45 RHBDF1 LTF NFKBIL1 ZW10 FCGRT TMEM176B RAD51D PSAPL1
OMP TNFRSF19 PLCB3 GPX8 C12orf56 HOXA9 TRPC4 NOS3 POF1B WNT5A ARNT GTF2I C3AR1 KRT6B CIMIP2B PPEF1 SOX4 DOCK7 ZNF608 BCL11A DUSP2 FOXL1 DNAAF6 MED7 CDH11
SPNS3 FBXL16 SUSD1 CSF3R SLC25A44 RTN4RL1 CNKSR2 PCDHGA11 LHFPL2 ZNF667 TMEM144 RLBP1 DDX5 GAS2L1 PRF1 FSHR ATG9B USP12 C16orf78 CXADR DPT FOS KLF4 SLPI CYP17A1
PCGF1 OR56A4 NUP153 CWC15 FBXL19 FAM219B XCL1 PDE4B PTS KCNG3 NEURL4 COL25A1 CCL5 GATA2 ADAM10 C1QA HSPA12B C1QC KAT8 SMTN TMEM171 CHD2 CD300E DAPK2 TENT2
ASXL3 UTP15 CD19 GP6 OR1S1 AP1S3 GTF2A2 SBF2 POGLUT2 FRMD6 ZDHHC23 SEMA3G PLEKHM1 HECA ULBP1 ADAMTSL1 MANSC1 CRTC3 SLC6A20 NT5DC3 MMP16 SMAGP TMEM196 SACK1E ACKR2
BTG3 CAPSL NFATC2IP STAG3 B3GNT2 SMPD2 TNFSF13 DUSP13B TLR9 CCSER1 THAP2 PPP1R10 ARL13A SLC10A1 ANKS4B F11R RAD51AP1 BEX4 CHRM1 DENND10 MMP21 CXCL14 GPR146 MESP2 STRA6
DYRK2 HSPB7 AMELY RFX2 FAAP100 TICAM1 RIN1 GJB2 IGFBP3 RAG1 FBXW4 NPY EIF4ENIF1 PCDHGA3 BPIFA1 SP4 DCAF7 SHOC1 CRABP2 SLC6A7 CNDP1 EPS8L3 OR13J1 TMEM64 SLC35A1
PPP1R16A BAHCC1 MPZL1 XYLT2 HEMGN GSTM1 SLC35D4 SEL1L3 TIPE1 COL9A2 PROX1 MDK MYCBPAP PIM1 CAMKK2 KLHL5 PAXX PAMR1 CBY1 GRB7 ENGASE RPL30 KLF6 UPF1 TMEM53
AGAP2 ZCCHC9 CNOT6L ZEB2 MIDN JAM2 PLEKHG2 GAP43 PCDHGA1 MIOX FADS1 VWA3A PCSK4 C10orf71 TRAF4 RELN PXMP2 SETD2 CTSS TOE1 RGL3 PCDHA11 C1QTNF4 MEF2C SLC25A35
TTPA UBTD2 GPC6 FOXD1 D2HGDH SLC1A5 TCP11L2 IL13RA1 FBLIM1 ABL1 GPR4 MED1 ADCY6 PCDHA1 NAV2 DSCAML1 RELL1 RAB34 IL34 KIF4A IGSF1 ODF2 TGFB1I1 SLC35D1 XRCC2
SH3BP5 CABP5 MACO1 SNCA PCDHA7 TOM1L1 BSX SCN7A OTULINL ZNF488 CDK5R1 PCDHA9 FOXA1 GABRG3 STAB1 KCTD12 SLC44A4 CCDC106 GPRIN1 CADM2 TMEM38A CNTLN GPM6A CCDC117 AUTS2
ITPRIPL2 NECAP2 NPAS2 TDRD5 KIT PNOC TPH2 OR51D1 ABL2 MEIOC SH3KBP1 EPS8L1 SETBP1 DAPL1 PHETA2 EXOSC2 KHSRP CCND1 GPR153 SMG7 CPNE5 ASNSD1 ADORA3 CNR1 RBFOX1
PCDHA4 LHFPL1 MYOM3 FOSL1 MEF2D AQP5 PGBDF CYP26A1 RAB11FIP3 CTDSPL TMEM72 FBXL3 EP300 GLRX2 CEMIP ARHGAP31 FERRY3 KRT81 DPPA2 ENO4 FAM181B CD80 IP6K2 AP2A2 KANK1
NFIX LRRC8D BARHL2 ZPLD1 MORN1 FBLN2 GPR161 ENTPD1 PIWIL4 IL16 PLXNB2 NTF3 TAF6 SLC66A1 BAG4 PCDHA10 OR1I1 ARID5A FXYD1 KCP THUMPD1 ARHGEF7 WBP2NL CD37 CELF4
TEK CCN1 SYT9 DHX32 ZMYM3 SGSM2 GUCY1B1 RAB8B ZNF616 FZD7 COL1A2 SYT10 AP4M1 BIK CDH9 PDYN MTHFR PPFIBP1 NCF2 EIF5A ITGAE FCGR2A EFCAB6 OTX2 SYT13
TRIML1 SFRP4 ANO2 CMKLR2 PHEX PARD6B MTPN STOML3 DCAF12L2 TMOD3 CST7 SLC6A3 HS3ST1 GPR142 RPP21 SELENON OR1Q1 IL10RB OR2T8 CXorf66 DISP3 EMP3 TBC1D21 BHLHE23 TWIST2
GTSF1L DNAL4 SOX6 CNGA4 SLC66A2 APOA5 POLR2D CABP2 CXCR4 SERP1 SLTM WDR72 GRM7 PHYH GRN NME3 PPP1R9A C3orf52 LURAP1 MINDY4 GSX1

Set: r2 part of dorsal parvicellular reticular formation
